Set: CITED1
Species: Homo sapiens
Database: Harmonizome dataset Pathway Commons Protein-Protein Interactions
Description: Cbp/p300-interacting transactivator, with Glu/Asp-rich carboxy-terminal domain, 1. This gene encodes a member of the CREB-binding protein/p300-interacting transactivator with Asp/Glu-rich C-terminal domain (CITED) family of proteins. The encoded protein, also known as melanocyte-specific gene 1, may function as a transcriptional coactivator and may play a role in pigmentation of melanocytes. Alternatively spliced transcript variants have been described. [provided by RefSeq, Jan 2009] (NCBI Entrez Gene Database, 4435)
Link: http://www.ncbi.nlm.nih.gov/gene/4435
Set type: interacting protein
Association: protein-protein associations from low-throughput or high-throughput protein-protein interaction data
Measurement: association by data aggregation

Genes (13):
- CREBBP (CREB binding lysine acetyltransferase)
- ESR1 (estrogen receptor 1)
- SMAD2 (SMAD family member 2)
- LNX1 (ligand of numb-protein X 1)
- ATF2 (activating transcription factor 2)
- JUN (Jun proto-oncogene, AP-1 transcription factor subunit)
- SMAD4 (SMAD family member 4)
- TFAP2C (transcription factor AP-2 gamma)
- EP300 (EP300 lysine acetyltransferase)
- SMAD3 (SMAD family member 3)
- TFAP2B (transcription factor AP-2 beta)
- HSPA8 (heat shock protein family A (Hsp70) member 8)
- IRF3 (interferon regulatory factor 3)
